GO term: righting reflex
Species: Bos taurus
Database: Gene Ontology annotations
Description: A reflex process in which an animal immediately tries to turn over after being placed in a supine position.
Identifier: GO:0060013
Synonyms: righting response
Parent terms: is a reflex
Aspect: biological process
Evidence codes: IEA electronic annotation

Genes annotated directly (1):
- SHANK1 (SH3 and multiple ankyrin repeat domains 1): involved in, IEA
